# ring stage

Organism: Homo sapiens
Source: Harmonizome dataset TISSUES Text-mining Tissue Protein Expression Evidence Scores
Set type: tissue
Association: protein-tissue associations from automated text-mining of biomedical literature
Measurement: association by text-mining

The early trophozoite in the erythrocytic stage of the life cycle of hemosporian protozoa, which after Romanovsky staining has blue cytoplasm surrounding a clear zone with a red nucleus at one side, giving the cell the appearance of a signet ring. (BRENDA Tissue and Enzyme Source Ontology, BTO_0001893)

Genes (162):
KRT7, KRT20, EML4, CDX2, MUC2, PIP, ALK, CDH1, MUC5B, MLH1, NRAS, MUC6, MUC1, RNF175, KRAS, MSH2, HRAS, NAPSA, TP53, CRABP1, CACNA1G, CHGA, ERBB2, ROS1, PMS2,
NEUROG1, KRT8, LRRN4, MSH6, MLANA, PIK3CA, ZNF135, KLK3, RUNX3, SYP, CDKN2A, CALB2, KRT5, NKX2-1, SRC, CAGE1, TG, WRN, UPK3B, FGF6, EGFR, ZNF224, KDELR1, CRTC1, ATP4B,
MAML2, MUC4, ESR1, CLEC2A, PTPRC, RHBDL1, GAST, CHFR, ACP3, CTBP2, PDPN, ENO2, SERPINB3, REM1, MED23, LYZ, PRICKLE2, MSLN, EPB41, SCARB2, PCNA, CAMTA1, DACT2, HIC1, CD36,
TFF2, CTNNB1, DYRK2, HBA1, PRICKLE1, HBA2, SCARB1, DSG2, CAND1, FUT4, EGOT, FOXJ2, SEC61A1, CD34, ERH, POU2F2, FAF1, G6PD, PGR, PEX2, DAND5, MCM2, CD68, CD2BP2, ETV6,
DAB2IP, GATA3, IGF2, SFN, WT1, LEMD3, KRT14, PTGER2, MFRP, EIF3A, MUC13, SMUG1, TRIM47, SCN10A, ANXA7, TMPRSS2, GYPE, CLDN18, HSPD1, PDXK, MCM7, SEMA3B, ST3GAL3, CD74, PTGS2,
COL14A1, NCBP1, NOXO1, FZD8, PEX19, FZD10, WWTR1, CTNNA1, POU2F1, HAGH, KIF1B, FZD5, ANK1, S100A9, PTGER4, FZD9, PROP1, BRCA1, PMP2, TAMALIN, DKK2, FNDC3A, TPP1, JPT1, FZD6,
KRT83, SLC34A2, ATF1, SFRP5, TFF3, ERBB3, RAB5A, PLAG1, SLC2A5, SYK, DHFR, MED12
